microRNA set: GO0000185 activation of mapkkk activity
Species: Mus musculus
Database: miEAA, miRWalk GO mature

microRNAs (7):
- mmu-miR-125b-5p
- mmu-miR-181a-5p
- mmu-miR-297a-5p
- mmu-miR-298-5p
- mmu-miR-30e-5p
- mmu-miR-351-5p
- mmu-mir-483
